# ZNF502 (zinc finger protein 502)

Organism: Homo sapiens
Source: ChEA3, Enrichr query co-occurrence library
Content: the 300 genes that most often appear with the factor in gene lists submitted for enrichment analysis

Co-occurring genes (298):
EGR1 PXDN ZNF501 ABCB1 CXCL10 AURKB BHLHE40 NCOA3 KLF4 ZNF300 SMIM29 PLPPR3 PCDHB16 TXNIP ZNF528 ZNF677 ZNF239 VCAN ZNF667 HHAT MLF2 HOOK1 DLEC1 HOOK2 CHD6
OSER1 THBS1 ZNF135 POLR1B LRIG1 COLEC11 ABCA1 FGFR1 SLC16A9 ZNF578 DDR2 TINAGL1 NT5E BCL11A ZFP3 AKAP12 ZNF256 ITM2C SFRP1 TCF7L2 SOCS2 PCDHGA5 ZNF829 ZSCAN18 BIRC3
CPA4 SLFN5 ZKSCAN7 POLR1G DPYSL2 CELSR1 MELTF ZNF566 ZNF354C JUN FZD9 SGK1 ZNF793 SERPINB8 ID3 ZNF529 FMO4 ATF3 RORA SOX9 TSPYL5 ZNF626 ZNF568 CYP21A2 VSIG2
XYLT1 DUSP6 CCL2 SEMA6A CCN2 CCND2 ADM FOS SATB1 ABLIM1 ARHGAP42 ZNF577 PTP4A3 PTGS2 MYL9 ZNF10 CADPS2 ZBTB20 ZNF571 NIBAN1 SYTL2 PRNP CXCL12 XAF1 ZNF253
ZNF567 GDF15 HOXA5 MYC CDKN1A PDPK1 CYP1B1 PAEP PRKCSH LPAR1 GEM PKN1 ETS1 STC2 BMP4 ZNF585A SLC7A11 ARRDC4 IER3 ZNF480 ZNF93 AFF3 FN1 ZFP37 ZNF585B
PROM1 COL14A1 DUSP5 CXCL8 MRTFA ZHX2 ZNF880 ZNF559 IFI44L EPHA4 ENPP2 ZNF682 ZNF844 RIPOR2 ANXA1 PDE4B HMOX1 HYAL1 EDN1 ZNF14 ITGA6 NFIA ZIK1 POPDC1 EFEMP1
OLFM1 CHAC1 DUSP2 KIT TC2N ARRDC3 LGALSL CTSF ZNF583 ZNF493 ZNF471 RGS2 MOCOS SLIT2 KLF2 ABTB3 EGFR IFIT3 ZNF404 ARL4C ZNF285 BDNF DHX8 HOXB2 ID2
KCTD12 ZNF608 TP53INP1 ZNF573 LIFR HECA TGFBR3 TGFBR2 BEX2 NRCAM GATD3 NEURL1 ZNF132 ZNF418 CREB5 FOSB ZFP82 ANK3 DUSP12 ZNF572 NR4A2 CLDN11 THRB IL7R CFH
AUTS2 CD36 NR3C2 ZNF470 ZNF486 DSEL MEIS2 IL1B FOXO1 NFIB CSGALNACT1 NRG1 IGFBP3 NRXN3 ZNF229 CXCR4 CNTN1 CHEK2 ELOVL4 FLRT2 ZNF85 FANCA DCLK1 LEF1 CCN1
PLPP3 ZFP28 XK LIN7A KCNJ2 BIRC5 ADRB2 IFIT2 ZNF302 ZNF441 ZNF345 MOB3B RND3 SULF2 AASS MGLL BMAL1 SYNM ZNF35 TMEM200A EPAS1 HDAC9 IGFBP6 PLXDC2 GNG11
ASNS NRP1 SORL1 ZNF711 DDIT4 EGR3 FEM1C POLR2D ZNF607 MAP1B PMEPA1 FHL2 STAT4 CDH4 MECOM FOXP1 CAV1 SOX4 ENC1 CDC42EP3 JAKMIP2 ZNF551 ZNF540 G0S2 ANXA3
BCAT1 SASH1 PELI2 ENPP5 ZNF208 EFNA2 LHFPL3 PCDH7 LGALS13 DDX11 ZFP14 ARID5B ALDOC NEDD9 GHR SLC1A3 TGIF1 ZNF420 METAP2 ZNF287 BTG2 PTPRE PBX1
